photoreceptor cell morphogenesis
Bos taurus, Gene Ontology annotations

The process in which the structures of a photoreceptor cell are generated and organized. This process occurs while the initially relatively unspecialized cell is acquiring the specialized features of a photoreceptor cell, a sensory cell that reacts to the presence of light. An example of this is found in Drosophila melanogaster.

Identifier: GO:0008594
Parent terms: is a cell morphogenesis involved in neuron differentiation; part of photoreceptor cell development
Aspect: biological process
Evidence codes: IBA biological aspect of ancestor; IEA electronic annotation; ISS sequence or structural similarity

Genes annotated directly (3):
- CDHR1 (cadherin related family member 1): involved in, IEA
- CFAP418 (cilia and flagella associated protein 418): involved in, ISS; IBA
- TMEM216 (transmembrane protein 216): involved in, ISS
